Acoustic Neuroma
Homo sapiens, Enrichr library DisGeNET

Set type: genes associated with a disease
Resource: https://www.disgenet.org

Genes (73):
FGF2, SOD3, ARTN, HRAS, SOD2, GSTP1, PTGS2, HGF, RB1, PTEN, ITGA4, DCTN6, CAT, LIMK1, KARS1, LAMC2, CHEK1, CCNH, NF1, RASSF1, MET, PON1, TMED7-TICAM2, SPP1, TMED7,
GDNF, MT-CO2, VEGFA, TICAM2, ERBB3, SMARCB1, CDKN1A, PRKAR1A, CHEK2, CYP2E1, PARP1, NRG1, PSMD9, CSF2, NF2, AQP6, GPX1, DNAH8, FGF1, SLC12A2, SOD1, AQP1, ZNRD2, ERBB2, TP53,
MSN, MIR10B, KRAS, LZTR1, BDNF, COX8A, CDKN2A, NOS3, MDM2, IFI27, CDKN1B, AKT1, NRTN, EGFR, SEMA3B, CAV1, AQP4, RDX, CASP8, BRAF, ERCC2, ERCC5, CCND1
